Organism: Homo sapiens
Source: miEAA, MNDR precursor

microRNAs (1):
hsa-mir-146a

microRNA set: Pancreatitis chronic
